# Ccr4-not complex (CCR4-NOT)

Organism: Drosophila melanogaster
Source: FlyBase gene groups

Members (8):
- Not1 (Not1)
- Not10 (CCR4-NOT transcription complex subunit 10)
- Not11 (CCR4-NOT transcription complex subunit 11)
- Not3 (CCR4-NOT transcription complex subunit 3)
- Pop2 (Pop2)
- Rcd-1 (Required for cell differentiation 1)
- Rga (Regena)
- twin (twin)

Identifier: FBgg0000469
